GO term: cellular response to epinephrine stimulus
Species: Canis lupus familiaris
Database: Gene Ontology annotations
Description: Any process that results in a change in state or activity of a cell (in terms of movement, secretion, enzyme production, gene expression, etc.) as a result of an epinephrine stimulus. Epinephrine is a catecholamine that has the formula C9H13NO3; it is secreted by the adrenal medulla to act as a hormone, and released by certain neurons to act as a neurotransmitter active in the central nervous system.
Identifier: GO:0071872
Synonyms: cellular response to adrenaline stimulus
Parent terms: is a cellular response to chemical stimulus; is a response to epinephrine
Aspect: biological process
Evidence codes: IEA electronic annotation

Genes annotated directly (3):
- ATP2B4 (ATPase plasma membrane Ca2+ transporting 4): involved in, IEA
- KCNQ1 (potassium voltage-gated channel subfamily Q member 1): involved in, IEA
- SLC9A1 (solute carrier family 9 member A1): involved in, IEA
